Organism: Homo sapiens
Source: Harmonizome dataset HMDB Metabolites of Enzymes
Set type: metabolite
Association: protein-metabolite associations by manual literature curation
Measurement: association by literature curation

Genes (34):
- APOA1 (apolipoprotein A1)
- APOA4 (apolipoprotein A4)
- APOA5 (apolipoprotein A5)
- APOB (apolipoprotein B)
- APOC3 (apolipoprotein C3)
- APOE (apolipoprotein E)
- CD36 (CD36 molecule (CD36 blood group))
- CEL (carboxyl ester lipase)
- CES1 (carboxylesterase 1)
- CETP (cholesteryl ester transfer protein)
- CPT1A (carnitine palmitoyltransferase 1A)
- CPT1B (carnitine palmitoyltransferase 1B)
- CPT2 (carnitine palmitoyltransferase 2)
- DGAT1 (diacylglycerol O-acyltransferase 1)
- DGAT2 (diacylglycerol O-acyltransferase 2)
- LIPA (lipase A, lysosomal acid type)
- LIPC (lipase C, hepatic type)
- LIPE (lipase E, hormone sensitive type)
- LIPF (lipase F, gastric type)
- LIPG (lipase G, endothelial type)
- LPL (lipoprotein lipase)
- MGLL (monoglyceride lipase)
- MOGAT1 (monoacylglycerol O-acyltransferase 1)
- MOGAT2 (monoacylglycerol O-acyltransferase 2)
- MOGAT3 (monoacylglycerol O-acyltransferase 3)
- MTTP (microsomal triglyceride transfer protein)
- P4HB (prolyl 4-hydroxylase subunit beta)
- PLB1 (phospholipase B1)
- PNLIP (pancreatic lipase)
- PNLIPRP1 (pancreatic lipase related protein 1)
- PNLIPRP2 (pancreatic lipase related protein 2 (gene/pseudogene))
- PNPLA3 (patatin like domain 3, 1-acylglycerol-3-phosphate O-acyltransferase)
- PNPLA4 (patatin like domain 4, phospholipase and triacylglycerol lipase)
- SLC27A1 (solute carrier family 27 member 1)

Set: TG(20:3(5Z,8Z,11Z)/18:1(9Z)/20:2n6)
Link: http://www.hmdb.ca/metabolites/HMDB51054
